# CCDC92

Organism: Homo sapiens
Source: Enrichr library BioPlex 2017
Set type: proteins that physically interact with the named protein or belong to its complex
Resource: http://bioplex.hms.harvard.edu/

Genes (22):
ADRM1, PSMC1, PSMC2, PSMC3, PSMC4, PSMC5, PSMC6, PSMD1, PSMD10, PSMD11, PSMD12, PSMD13, PSMD14, PSMD2, PSMD3, PSMD4, PSMD6, PSMD7, PSMD8, SERPINB4, TRIML2, UCHL5
